Organism: Mus musculus
Source: Alliance of Genome Resources curated wild-type expression
Aspect: anatomical structure

Genes expressed here (2):
- Ephb2 (Eph receptor B2): (TS23, knock-in reporter) PMID:21539827; (TS21, knock-in reporter) PMID:21539827
- Mstn (myostatin): (TS28, northern) PMID:9139826

Structure: abdominal wall
Identifier: EMAPA:37064
Parent terms: part of abdomen
